Organism: Homo sapiens
Source: Harmonizome dataset GO Biological Process Annotations 2015
Set type: biological process

Genes (17):
- ACACB (acetyl-CoA carboxylase beta)
- PLEKHA8 (pleckstrin homology domain containing A8)
- ABCG1 (ATP binding cassette subfamily G member 1)
- CPT2 (carnitine palmitoyltransferase 2)
- ACACA (acetyl-CoA carboxylase alpha)
- CPT1B (carnitine palmitoyltransferase 1B)
- ABCA1 (ATP binding cassette subfamily A member 1)
- CPT1A (carnitine palmitoyltransferase 1A)
- SLC25A20 (solute carrier family 25 member 20)
- NPC2 (NPC intracellular cholesterol transporter 2)
- PRKAB2 (protein kinase AMP-activated non-catalytic subunit beta 2)
- PRKAA2 (protein kinase AMP-activated catalytic subunit alpha 2)
- STAR (steroidogenic acute regulatory protein)
- NUS1 (NUS1 dehydrodolichyl diphosphate synthase subunit)
- CERT1 (ceramide transporter 1)
- VPS4B (vacuolar protein sorting 4 homolog B)
- PRKAG2 (protein kinase AMP-activated non-catalytic subunit gamma 2)

Gene list: intracellular lipid transport
The directed movement of lipids within cells. (Gene Ontology, GO_0032365)
Link: http://amigo.geneontology.org/amigo/term/GO:0032365
